Organism: Homo sapiens
Source: Harmonizome dataset Pathway Commons Protein-Protein Interactions
Set type: interacting protein
Association: protein-protein associations from low-throughput or high-throughput protein-protein interaction data
Measurement: association by data aggregation

Genes (1379):
A1CF, AARS1, ABAT, ABCE1, ABCF1, ACAA1, ACACA, ACAD9, ACADM, ACAT1, ACLY, ACO2, ACOX1, ACP1, ACSL3, ACSM3, ACTA2, ACTB, ACTBL2, ACTC1, ACTG1, ACTN1, ACTN4, ACTR2, ACTR3,
ADAMTSL4, ADRB2, AFDN, AGL, AGO1, AGO2, AGO3, AHCY, AHNAK, AIFM1, AIMP1, AIMP2, AK2, AKR7A2, ALB, ALDH18A1, ALDH1B1, ALDH2, ALDH3A2, ALDH9A1, ALDOA, ALDOC, ALKBH5, ALYREF, AMPD1,
ANK2, ANKHD1, ANKRD17, ANP32A, ANP32B, ANXA1, ANXA2, ANXA4, ANXA7, AP2A1, AP2M1, AP2S1, AP3D1, APEX1, API5, APOBEC3B, APOE, APRT, ARCN1, ARF1, ARF5, ARF6, ARG1, ARHGAP1, ARHGEF2,
ARL1, ARL2, ARMC10, ARPC3, ARPC4, ASNS, ATAD3A, ATG3, ATG4A, ATG4B, ATG7, ATIC, ATP12A, ATP1A1, ATP1A2, ATP2A2, ATP5F1A, ATP5F1B, ATP5F1C, ATP5ME, ATP5MF, ATP5MG, ATP5PB, ATP5PO, ATXN2L,
AUH, BAG4, BCAS2, BCKDHA, BEND3, BEND5, BLVRB, BOLA2, BRIX1, BUB3, BUD23, BUD31, BYSL, BZW1, C18orf32, C19orf53, C1QBP, C8orf33, CACYBP, CAD, CALD1, CALML5, CALR, CAMK2G, CAND1,
CANX, CAPN1, CAPNS1, CAPRIN1, CAPZA1, CAPZB, CARM1, CAT, CAVIN1, CAVIN3, CBL, CBR3, CBS, CBX3, CCAR1, CCDC88C, CCNA1, CCT2, CCT3, CCT4, CCT5, CCT6A, CCT7, CCT8, CD2AP,
CD81, CDC42, CDC5L, CDC73, CDH2, CDK1, CDK2, CDK4, CDK5, CDK5RAP3, CELF1, CELF2, CFAP410, CFL1, CHAMP1, CHCHD1, CHCHD3, CHD4, CHMP2A, CHMP4B, CHTOP, CIRBP, CIZ1, CKAP4, CKAP5,
CKB, CLEC4M, CLIC1, CLINT1, CLTA, CLTC, CLTCL1, CNBP, CNDP2, CNN3, CNOT1, COA6, COASY, COL17A1, COLGALT1, COPA, COPB1, COPG1, CORO1C, COXFA4, CPSF1, CPSF2, CPSF3, CPSF6, CPSF7,
CPT1A, CRKL, CRYBG1, CS, CSDE1, CSE1L, CSNK1A1, CSNK2A1, CSNK2A2, CSNK2B, CSTB, CSTF2, CSTF3, CTNND1, CTPS1, CTSA, CTSD, CTSH, CTTN, CUL2, CUL3, CWC22, CYCS, CYP2C8, CYP4Z2P,
DAGLB, DAP3, DARS1, DARS2, DAZAP1, DBN1, DBR1, DCD, DCPH1, DCUN1D1, DDB1, DDOST, DDX1, DDX17, DDX18, DDX20, DDX21, DDX24, DDX27, DDX39B, DDX3X, DDX3Y, DDX42, DDX46, DDX47,
DDX5, DDX50, DDX54, DDX55, DDX6, DECR1, DECR2, DENND3, DGAT2L7P, DHX15, DHX16, DHX29, DHX30, DHX57, DHX8, DHX9, DIAPH1, DIS3, DKC1, DLAT, DLD, DNAAF4, DNAJA1, DNAJB1, DNAJB12,
DNAJC10, DNAJC7, DNM1L, DNM2, DNMT1, DOCK7, DOK1, DRG1, DSC2, DSG1, DSP, DTD1, DTYMK, DUT, DYNC1H1, E2F1, E2F4, EBNA1BP2, ECH1, ECPAS, EDC4, EEF1A1, EEF1A2, EEF1B2, EEF1D,
EEF1E1, EEF1G, EEF2, EFTUD2, EHHADH, EIF2S1, EIF3A, EIF3B, EIF3C, EIF3D, EIF3E, EIF3F, EIF3G, EIF3H, EIF3I, EIF3K, EIF3L, EIF3M, EIF4A1, EIF4A3, EIF4B, EIF4E, EIF4G1, EIF4G2, EIF4G3,
EIF4H, EIF5A, EIF5A2, EIF6, ELAVL1, EMD, EMG1, EML4, ENO1, ENO2, EPDR1, EPN1, EPPK1, EPRS1, EPS15, EPS15L1, ERH, ERLIN1, ESD, ESYT1, ETF1, ETFA, EWSR1, EXOSC1, EXOSC10,
EXOSC2, EXOSC4, EXOSC5, EXOSC9, EZR, F7, F8, FAAH, FAF2, FAHD1, FAM234A, FAM91A1, FARSB, FASN, FASTKD2, FAU, FBL, FBXO25, FBXO6, FECH, FERMT2, FERMT3, FGFBP1, FIP1L1, FIS1,
FKBP1A, FKBP4, FLCN, FLG2, FLNA, FLNB, FLNC, FLOT1, FLOT2, FMR1, FNIP1, FOLH1, FOXK1, FOXK2, FSCN1, FTSJ3, FUBP1, FUBP3, FUS, FXR1, FYCO1, G3BP1, G3BP2, G6PD, GAA,
GABARAP, GABARAPL1, GABARAPL2, GALK1, GANAB, GAPDH, GAR1, GARS1, GART, GATAD2B, GCN1, GEMIN5, GFAP, GH1, GLA, GLRX3, GMDS, GMPPA, GMPS, GNAI2, GNAI3, GNB1L, GNL3, GOLGA7, GOT1,
GP1BB, GPC4, GPC6, GPI, GRB2, GRSF1, GRWD1, GSN, GSTK1, GSTP1, GTF2B, GTF2I, GTF3C4, GTPBP10, GVINP1, GYG1, GYS1, H1-0, H1-10, H1-2, H1-4, H1-5, H2AC13, H2AC4, H2AZ2,
H2BC13, H2BC21, H3-4, H4C6, HACD3, HADHA, HADHB, HAT1, HBA2, HBE1, HBG1, HBG2, HBZ, HDAC5, HDHD5, HDLBP, HEATR1, HEBP2, HIP1, HIP1R, HK2, HLA-B, HMGA1, HMGB2, HNF1A,
HNF4A, HNRNPA0, HNRNPA1, HNRNPA2B1, HNRNPA3, HNRNPAB, HNRNPC, HNRNPCL1, HNRNPD, HNRNPDL, HNRNPF, HNRNPH1, HNRNPH2, HNRNPH3, HNRNPK, HNRNPL, HNRNPLL, HNRNPM, HNRNPR, HNRNPU, HNRNPUL1, HNRNPUL2, HP1BP3, HPRT1, HSD17B10,
HSD17B4, HSDL2, HSP90AA1, HSP90AA2P, HSP90AB1, HSP90AB2P, HSP90B1, HSPA1B, HSPA1L, HSPA4, HSPA4L, HSPA5, HSPA6, HSPA7, HSPA8, HSPA9, HSPB1, HSPD1, HSPE1, HSPH1, HTATSF1, HUWE1, HYOU1, IARS1, IARS2,
IDH1, IDH2, IFI16, IGF2BP1, IGF2BP2, IGF2BP3, IGF2R, IGHG1, IGHG2, IGHM, IGKV1-5, IK, ILF2, ILF3, IMMT, IMPDH2, INPP4B, INPP5D, INPPL1, INTS12, IPO5, IPO7, IQCB1, IQGAP1, IQGAP2,
IQSEC1, IRAG1, IRAK2, IRF2BPL, IRS4, IST1, ITGA5, ITSN2, JUP, KARS1, KBTBD3, KBTBD6, KCNAB2, KCNH2, KCTD12, KEAP1, KHDRBS1, KHSRP, KIDINS220, KIF2C, KIFC1, KLHL12, KPNA2, KPNB1, KRT1,
KRT10, KRT13, KRT14, KRT16, KRT17, KRT18, KRT19, KRT2, KRT24, KRT27, KRT3, KRT4, KRT5, KRT6A, KRT6B, KRT6C, KRT71, KRT75, KRT76, KRT77, KRT8, KRT82, KRT9, KYAT3, KYNU,
LAD1, LAMTOR1, LARP1, LARP4, LARS1, LBR, LDHA, LDHB, LETM2, LGALS1, LGALS3BP, LGALS7B, LGMN, LIG3, LLGL1, LMNA, LMNB1, LONP1, LRPPRC, LRRC47, LRRC59, LSM1, LSM14A, LSM2, LSM3,
LSM6, LSM7, LTV1, LYAR, LYPLA1, LYPLA2, MACF1, MACROD1, MACROH2A1, MAP1A, MAP1B, MAP1LC3A, MAP1S, MAP4, MAP7D1, MAPK1, MAPRE1, MARK2, MARS1, MAT2A, MATR3, MAX, MBNL1, MCC, MCCC2,
MCM2, MCM3, MCM4, MCM5, MCM7, MDH1, MDH2, MDM2, MDN1, MED1, MED14, MEMO1, MGME1, MIF, MME, MOGS, MOV10, MPO, MPP2, MRM1, MRPL19, MRPL23, MRPL43, MRPL44, MRPL49,
MRPL58, MRPS11, MRPS14, MRPS18B, MRPS18C, MRPS2, MRPS22, MRPS23, MRPS25, MRPS27, MRPS28, MRPS31, MRPS34, MRPS35, MRPS9, MRTO4, MSH2, MSH6, MTAP, MTDH, MTHFD1L, MTREX, MYBBP1A, MYC, MYCBP2,
MYG1, MYH10, MYH9, MYL6, MYO18A, MYO1B, NAA15, NAA38, NACA, NANS, NAP1L1, NAPA, NBR1, NCOA5, NCOA7, NDUFA10, NDUFA2, NDUFA9, NDUFB4, NDUFS1, NDUFS3, NEDD4, NEDD8, NEK1, NEK9,
NELFB, NELFE, NFKB1, NHERF1, NIF3L1, NIP7, NIPSNAP1, NIPSNAP2, NKRF, NME1, NME2, NNT, NOA1, NOB1, NOLC1, NONO, NOP14, NOP2, NOP53, NOP56, NOP9, NPEPPS, NPM1, NQO1, NRF1,
NSDHL, NSMAF, NSRP1, NSUN2, NTPCR, NUCKS1, NUCLEOLIN, NUDC, NUDT1, NUDT16L1, NUDT21, NUMA1, NUP155, NUP188, NUP210, NUP214, NUP88, NUP93, NUSAP1, NXF1, OAT, OPA1, OTUB1, OXSR1, P4HB,
PABPC1, PABPC4, PABPN1, PAFAH1B3, PAICS, PARP1, PC, PCBD1, PCBP1, PCBP2, PCK2, PCM1, PCMT1, PCNA, PDCD10, PDCD6, PDCD6IP, PDHA1, PDHB, PDIA3, PDIA4, PDIA5, PDIA6, PDXK, PECR,
PEF1, PEG10, PEG3, PES1, PFDN2, PFKL, PFKP, PFN1, PFN2, PGAM2, PGAM5, PGK1, PGM2, PHB1, PHB2, PHF5A, PHGDH, PI4KA, PICALM, PIK3R2, PIN1, PIP, PKLR, PKM, PKP1,
PKP3, PLAA, PLCB3, PLEC, PLOD1, PLOD3, PLRG1, PLS3, PMVK, PNO1, PNP, POF1B, POFUT2, POLD1, POLD2, POLD3, POLDIP3, POLR1A, POLR1C, POLR2A, POLR2B, POLR2C, POLR2E, POLR2H, POLR2I,
POLR3A, POLR3D, POLRMT, POTEH, PPA1, PPIA, PPID, PPIH, PPIL1, PPIL4, PPP1CA, PPP1CB, PPP1CC, PPP1R10, PPP2CA, PPP2R1A, PPP2R2B, PPP2R2D, PPT1, PPT2, PRDX1, PRDX2, PRDX3, PRDX4, PRDX6,
PRH2, PRKAA1, PRKAG1, PRKAR2A, PRKCI, PRKCZ, PRKDC, PRMT1, PRMT5, PRPF19, PRPF3, PRPF38B, PRPF39, PRPF4, PRPF6, PRPF8, PRPH, PRRC2A, PRRC2C, PRXL2A, PSAT1, PSMA1, PSMA3, PSMA4, PSMA5,
PSMA6, PSMA7, PSMB1, PSMB2, PSMB5, PSMC1, PSMC3, PSMC4, PSMC5, PSMC6, PSMD1, PSMD11, PSMD12, PSMD13, PSMD2, PSMD3, PSMD6, PSMD9, PSME3, PSPC1, PTBP1, PTBP3, PTCD3, PTGES3, PTPN11,
PTPN23, PUF60, PUM1, PURA, PUS1, PUS7, PUS7L, PWP1, PWP2, PYCR1, PYGB, QARS, QKI, QPCT, RAB10, RAB15, RAB1A, RAB33B, RAB35, RAB39A, RAB3GAP2, RAB7A, RAC1, RAC2, RACK1,
RAN, RANBP1, RANBP2, RANBP6, RAP1B, RAP2B, RAP2C, RARS1, RARS2, RASAL3, RASSF1, RASSF5, RAVER1, RBBP4, RBBP6, RBM12, RBM12B, RBM14, RBM15, RBM15B, RBM19, RBM22, RBM26, RBM27, RBM28,
RBM3, RBM34, RBM39, RBM4, RBM42, RBMX, RBMXL2, RCBTB1, RCC1, RCC2, RCN2, RDX, RECQL, RFC1, RFC2, RFC3, RFC4, RFC5, RNF168, RNF169, RNF2, RNF4, RNMT, RNPS1, RO60,
RPA1, RPA2, RPA3, RPF2, RPL10, RPL10A, RPL10L, RPL11, RPL12, RPL13, RPL13A, RPL14, RPL15, RPL17, RPL18, RPL18A, RPL19, RPL21, RPL22, RPL23, RPL23A, RPL24, RPL26, RPL26L1, RPL27,
RPL27A, RPL28, RPL3, RPL30, RPL31, RPL32, RPL35, RPL36, RPL36A, RPL37A, RPL38, RPL4, RPL5, RPL6, RPL7, RPL7A, RPL7L1, RPL8, RPLP0, RPLP1, RPLP2, RPN1, RPP30, RPP38, RPS10,
RPS11, RPS12, RPS13, RPS14, RPS15A, RPS16, RPS17, RPS18, RPS19, RPS2, RPS20, RPS21, RPS23, RPS24, RPS25, RPS26, RPS27, RPS28, RPS29, RPS3, RPS3A, RPS4X, RPS4Y2, RPS5, RPS6,
RPS7, RPS8, RPS9, RPSA, RPTN, RRP1, RRP12, RRS1, RSL1D1, RTCB, RTRAF, RUVBL1, RUVBL2, S100A10, S100A11, S100A16, S100A7, S100A8, S100A9, SACK1F, SAFB, SAFB2, SAMHD1, SAR1B, SARS1,
SARS2, SART1, SART3, SCAP, SCRIB, SDCBP, SDF4, SDHA, SDHB, SEC22B, SEC23A, SEC23B, SEC24A, SEC24B, SEC24C, SEC31A, SEC61A1, SEPTIN2, SEPTIN7, SEPTIN9, SERBP1, SERPINB13, SERPINB2, SERPINB3, SERPINB4,
SET, SF1, SF3A1, SF3A2, SF3A3, SF3B1, SF3B2, SF3B3, SF3B5, SFN, SFPQ, SFXN1, SGPL1, SHMT2, SIN3A, SLC16A1, SLC25A13, SLC25A3, SLC25A5, SLC25A6, SLC2A1, SLC3A2, SLIRP, SLK, SMARCA4,
SMARCA5, SMARCB1, SMARCC2, SMCHD1, SND1, SNRNP200, SNRNP70, SNRPA, SNRPA1, SNRPB, SNRPB2, SNRPC, SNRPD1, SNRPD2, SNRPD3, SNRPE, SNRPF, SNRPG, SNX3, SOX15, SPATS2L, SPTAN1, SPTBN1, SQSTM1, SREK1,
SRI, SRM, SRP14, SRP9, SRPRB, SRPX, SRRM2, SRRT, SRSF1, SRSF10, SRSF11, SRSF2, SRSF3, SRSF4, SRSF5, SRSF6, SRSF7, SRSF9, SSB, SSBP1, SSR4, SSRP1, STAT5B, STBD1, STIP1,
STK3, STK4, STMN1, STOM, STON2, STRAP, STRBP, SUB1, SUMO1, SUMO2, SUMO3, SUPT16H, SUPT4H1, SUPT5H, SYK, SYNCRIP, SYNE1, TAF1, TAF15, TAGLN2, TARDBP, TARS1, TBC1D15, TBC1D2B, TCERG1,
TCP1, TECR, TEFM, TENM3, TEX10, TF, TFAM, TFB2M, TFG, TGM1, THOC6, THRAP3, TIA1, TIAL1, TIMM44, TIMM50, TKT, TM9SF1, TMED10, TMEM160, TMEM165, TMPO, TMT1A, TMX1, TNFRSF10D,
TNIK, TNPO1, TNPO2, TNRC6B, TOMM34, TOP1, TOP2A, TOX4, TP53, TPI1, TPM1, TPM3, TPR, TRA2A, TRA2B, TRAF6, TRAP1, TRIM21, TRIM25, TRIM28, TRIM29, TRIM41, TRMT112, TRMT2A, TRMT6,
TRMT61A, TSLIG3A, TSLIG3B, TSR1, TSR2, TTC9C, TTLL12, TUBA1A, TUBA1B, TUBA1C, TUBA3C, TUBA4A, TUBB, TUBB1, TUBB2A, TUBB3, TUBB4B, TUBB6, TUBB8, TUFM, TXN, TYMS, U2AF1, U2AF2, U2SURP,
UBA1, UBA2, UBA52, UBAC2, UBAP2L, UBC, UBD, UBE2L3, UBE2M, UBE2NL, UBL5, UBQLN1, UBR4, UCK2, UGDH, UHRF1, UNC80, UPF1, USP10, USP39, UTP18, UTRN, VAMP8, VAPA, VARS1,
VASP, VCAM1, VCL, VCP, VDAC1, VDAC2, VIM, VPS35, VPS45, VTA1, VTN, WBP2, WDFY3, WDR1, WDR11, WDR36, WDR45B, WDR77, WRAP73, XPO1, XPO5, XRCC1, XRCC5, XRCC6, XRN2,
YAE1, YARS1, YARS2, YBX1, YBX3, YES1, YLPM1, YTHDC2, YTHDF2, YTHDF3, YWHAB, YWHAE, YWHAQ, YWHAZ, ZBTB33, ZC3H11A, ZC3H15, ZC3H4, ZC3HAV1, ZC3HAV1L, ZCCHC8, ZMPSTE24, ZNF326, ZNF510, ZNF638,
ZNF787, ZNFX1, ZNHIT6, ZYX

Set: MTHFD1
methylenetetrahydrofolate dehydrogenase (NADP+ dependent) 1, methenyltetrahydrofolate cyclohydrolase, formyltetrahydrofolate synthetase. This gene encodes a protein that possesses three distinct enzymatic activities, 5,10-methylenetetrahydrofolate dehydrogenase, 5,10-methenyltetrahydrofolate cyclohydrolase and 10-formyltetrahydrofolate synthetase. Each of these activities catalyzes one of three sequential reactions in the interconversion of 1-carbon derivatives of tetrahydrofolate, which are substrates for methionine, thymidylate, and de novo purine syntheses. The trifunctional enzymatic activities are conferred by two major domains, an aminoterminal portion containing the dehydrogenase and cyclohydrolase activities and a larger synthetase domain. [provided by RefSeq, Jul 2008] (NCBI Entrez Gene Database, 4522)
Link: http://www.ncbi.nlm.nih.gov/gene/4522
